# PMC3245020__F3

Organism: Homo sapiens
Source: Harmonizome dataset PFOCR Pathway Figure Associations 2023
Set type: pathway

Disease/drug mapping is the process to map all known disease genes (pink) and all known drug targets (light blue) against all KEGG pathway maps (Pathway Figure Optical Character Recognition, )

Genes (14):
- BID (BH3 interacting domain death agonist)
- LPL (lipoprotein lipase)
- GSK3B (glycogen synthase kinase 3 beta)
- TNF (tumor necrosis factor)
- SNCA (synuclein alpha)
- CASP3 (caspase 3)
- CASP7 (caspase 7)
- BAD (BCL2 associated agonist of cell death)
- FADD (Fas associated via death domain)
- APP (amyloid beta precursor protein)
- APOE (apolipoprotein E)
- NCSTN (nicastrin)
- ATF6 (activating transcription factor 6)
- IDE (insulin degrading enzyme)

Study: PMC3245020
Link: https://pfocr.wikipathways.org/figures/PMC3245020__F3.html
